Transcription factor: ZNF175 (zinc finger protein 175)
Species: Homo sapiens
Database: ChEA3 tissue library, endocrine glands
Content: genes co-expressed with the factor in samples of this tissue

Co-expressed genes (300):
CHCHD3, MORC3, ATP7A, PPP2R1B, DMRTA1, BLZF1, TWSG1, NOM1, KPNA4, UFM1, FAM180A, HMGB1P14, YES1, NUFIP2, ZNF473, STAG1, RINT1, SMU1, ARL13B, CBL, NUP58, GNG12, ZNF35, CLTC, PLEKHA8,
LRRC8A, GPATCH1, EXOSC10, HNRNPK, GATAD2B, P4HA3, OPRK1, ARL5B, RLF, MTND4P32, RP11-393I2.2, RCOR1, FANCB, RP4-814D15.1, M6PR, SEC61A2, SMC5, FKBP14, SHOX2, MTND5P26, USP38, SHISAL1, SET, TMPRSS15, RBM27,
ATP6V1B2, ZSWIM4, ZNF441, MFAP3, MED1, SOCS4, SCYL2, CTD-2540L5.9, ZBTB6, RASAL2, PLEKHF2, RANBP6, NUP153, ZNF878, TRPM7, ATF6, ZNF281, AL365181.1, BAZ1B, RP11-392O18.2, EIF5A2, LAMP2, RALGAPA1P1, RP11-767N6.2, KYAT1,
AAR2, MOB1A, PPP1R12A, DZIP1L, IL1RAP, LIN54, RPL21P121, ASPHD1, ELL, RPS6KA3, HIF1A, ATP11B, ADAM20, CTD-2269E23.2, CRKL, COX6A1P2, GAS2L3, ZBTB11, SLK, CREB5, YWHAG, VGF, ZNF670, QSOX2, MTPN,
CLDN12, NEMP1, CYCS, SRFBP1, MEX3C, ZNF440, SLC3A2, MAPK8IP2, GNRH1, GTF3C4, ZNF887P, WDR49, NFKBIB, SKIL, TEX10, ETV3, RBM24, PVR, PAICSP1, CCNT1, ARL8B, AGFG1, RBM15, CEND1, CTD-2410N18.5,
RAB8B, ZBTB34, ZNF484, PIP4K2C, AC009022.1, PI4K2A, RP11-156P1.2, MEX3B, MARK2P8, HCN2, FERMT2, ONECUT2, RRN3, AC004951.5, ELOVL4, CELF1, MTCO3P19, ZSCAN20, LRRC8E, STX3, CDK2, AC004980.10, KLHL11, TET3, KBTBD11-OT1,
RP11-575G13.2, FZD6, RP11-1070B7.3, OR2L1P, LCORL, RBM48P1, MTATP6P19, CBX5P1, CHUK, LYSET, SLC23A3, CTBP2P8, CHD1, TRPC4, NUP54, C4orf46, CHRM4, GEM, PEA15, H2BC12L, UBQLN1, ZNF146, ZFYVE1, CKS1BP3, ATAD2,
GAPVD1, NEU1, GLRB, SLC37A3, MYSM1, WNT16, RBL1, LYPD1, RP11-529H22.1, TMBIM6, HEXB, ARSB, DYRK3, ADNP2, PTAR1, KLHDC10, ADGRG6, ZNF322P1, OCLM, MEX3D, GPRASP3, SYNJ1, RRAGD, ARHGAP5, AC092641.2,
ZNF292, PPP1R15A, FERP1, ZNF627, SLC25A17, LARP1B, PLD6, RP11-18B3.2, TAF9, RPL23AP30, RP11-192M23.1, PPM1AP1, TOR1B, FBXO33, MIMS1, SCHIP1, CDC42, ZNF367, ZNF654, ZNF625-ZNF20, NCR3LG1, MAGEA2, POU5F1P4, CTD-2666L21.2, ZNF300,
DIAPH3, GCNT7, ILRUN, FHIP1A, RB1CC1, AP004290.1, MAGEC2, TAF4B, RFX2, CH507-236L23.2, CH507-338C24.2, HASPIN, RP11-757C15.4, SINHCAF, MTREX, MAGEA2B, RP11-45M22.4, SYDE2, ODC1, SLC9A6, TCF24, PTBP3, PDE12, B3GNT5, MAGEA3,
MXD1, SLC35A2, ADAM17, NUMB, CTD-2561J22.2, KCTD7, USP36, ALKBH1, CENPQ, MAP3K19, HRH1, UHMK1, TATDN1P1, UBE2S, SNW1, SGPP1, SLC7A5P2, KCTD4, MCM7, POLR3D, RP11-123N4.4, PNP, RP11-114M5.1, MSANTD4, SIX4,
CFHR3, GAD2, RP11-272L13.4, ZNF787, CHD8, THAP12P3, WASL, MAGEA12, HECTD2, UTP20, RP11-157K17.5, MIPEPP1, CPEB2, NUCLEOLINP1, MTCYBP32, ZNF800, RBM28, DDX6, RP11-225N10.3, ZNF317, MMP16, CHD2, MAPK6P3, DUTP2, DTL
